Organism: Saccharomyces cerevisiae S288C
Source: Saccharomyces Genome Database phenotype annotations

Genes whose perturbation gives this phenotype (10):
- SFT2 (Sft2p): null, homozygous diploid, systematic mutation set PMID:36519157
- RPL7A (60S ribosomal protein uL30 RPL7A): null, homozygous diploid, systematic mutation set PMID:36519157
- ARF3 (Arf family GTPase ARF3): null, homozygous diploid, systematic mutation set PMID:36519157
- SCJ1 (Scj1p): null, homozygous diploid, systematic mutation set PMID:36519157
- REG1 (protein phosphatase regulator REG1): null, homozygous diploid, systematic mutation set PMID:36519157
- VMA21 (Vma21p): null, homozygous diploid, systematic mutation set PMID:36519157
- HTD2 (hydroxyacyl-thioester dehydratase HTD2): null, homozygous diploid, systematic mutation set PMID:36519157
- RAD57 (putative DNA-dependent ATPase RAD57): null, homozygous diploid, systematic mutation set PMID:36519157
- THI20 (trifunctional hydroxymethylpyrimidine kinase/phosphomethylpyrimidine kinase/thiaminase): null, homozygous diploid, systematic mutation set PMID:36519157
- DEP1 (Rpd3L histone deacetylase complex subunit DEP1): null, homozygous diploid, systematic mutation set PMID:36519157

Phenotype: resistance to chemicals: increased (gadolinium(3+))
Parent terms: is a resistance to chemicals: increased
